CD8+ T cell, Gut
Mus musculus, CellMarker 2.0

Cell Ontology: CL:0000625
Papers: Using citation tracking for systematic literature searching - study protocol for a scoping review of methodological studies and a Delphi study. PLoS biology 2021 (PMID 34634036)
Tissue: Gut
Condition: normal

Marker genes (1):
- Gzma (granzyme A): experiment (PMID 34634036)
